interleukin-3-mediated signaling pathway
Canis lupus familiaris, Gene Ontology annotations

The series of molecular signals initiated by interleukin-3 binding to its receptor on the surface of a target cell, and ending with the regulation of a downstream cellular process, e.g. transcription.

Identifier: GO:0038156
Synonyms: IL-3-mediated signaling pathway; interleukin-3-mediated signalling pathway
Parent terms: is a cytokine-mediated signaling pathway
Aspect: biological process
Evidence codes: IBA biological aspect of ancestor; IEA electronic annotation

Genes annotated directly (2):
- CSF2RB (colony stimulating factor 2 receptor subunit beta): involved in, IBA; IEA
- IL3 (interleukin 3): involved in, IBA

Genes annotated directly: involved in, IEA (5):
FCER1G, IL3RA, JAK2, STAT5A, SYK
